Organism: Homo sapiens
Source: Harmonizome dataset TargetScan Predicted Conserved microRNA Targets
Set type: microRNA
Association: target gene-microRNA associations predicted using conserved miRNA seed sequences
Measurement: association by computational motif search

Genes (265):
PAAF1, BDH1, USP43, UPF3B, ZDHHC16, RAB13, PTPN12, CNTNAP2, THAP2, SLC30A8, MXI1, PARP14, THRA, TRIM9, FAM114A1, GLDC, ADAM19, AQP3, SLC12A5, MINDY1, CACNB2, ITPR2, OSTM1, FARP1, HTR2C,
RGS4, GRIP1, KDM4A, SORT1, TARBP2, POLD4, ZC3HAV1L, HEG1, LPAR1, VAV3, CUX1, CNKSR2, USP8, PPP5C, SUPT7L, NR2C2, PCDH11X, PPP1CA, SGSM2, PCDH11Y, OSBPL9, BCLAF3, CHP1, ESRRA, SORCS1,
FNDC7, POU3F2, TRAPPC14, KCNJ5-AS1, MYO7A, RHOBTB1, SNTB2, AP2B1, RASAL2, KCNE3, FHIP2A, PRDM1, POLDIP2, LPAR5, MBLAC2, NRCAM, FMR1, PLEKHB2, UNK, SNX24, CYFIP2, AFF3, CACNA1E, NFATC1, PHLDB2,
TIMM22, EDA2R, SAMD12, STRN, TRAF1, FRMPD4, DTNB, NECAB3, SATB2, ATG16L1, STAT3, PLA2G4C, CELF4, EIF4EBP1, DSCAML1, LSM12, CDK16, RBFOX3, DCUN1D3, DENND2B, RFTN1, TENM1, TIMM17B, CFAP263, FAM53C,
RNFT2, RASGEF1A, MEGF11, NUP58, EXTL3, TMEM150A, HOMER2, USP34, PPP4R3A, LEP, RAB11FIP5, GGACT, HAPLN1, MMP24, TOMM20, CPEB4, CRCP, ZBTB7A, ZNRF1, LRP3, RNF121, CCDC184, PRR12, GORAB, FADS1,
SLC8A3, ATP2C1, MARCHF9, LIN7C, ZNF618, MAP2K4, MSRB3, ZBTB6, KMT2D, FGF1, HIF1AN, SLC4A11, MOB1B, KPNA4, CHKB, FZD5, AJAP1, CSMD2, NUFIP2, LMO4, USP31, OTUD7B, BEAN1, DYRK2, MLXIPL,
GDF11, KALRN, BEND4, ZCCHC14, SLC11A1, DLGAP1, PTCHD1, FBXO33, DCAF10, TMF1, KCNH3, SPTB, ARL4C, HEPN1, GID4, RNF4, KIF17, INPP5B, PIP4P1, LIPH, LDB1, IST1, PTGFRN, IL2RB, ZFYVE1,
USP46, GGCX, VGLL4, ARRB1, ABCG4, LUZP1, TANC2, ATF7, CACNA1D, PANK1, LMTK2, MED12L, PPP1R1B, CFL1, NRXN2, AQP2, FSTL4, DHDDS, SEPTIN3, STOML1, PSD3, LMX1A, FOSL2, E2F3, SMG1,
TIA1, RNF43, FAXC, PPM1A, RASL10B, ATXN7L3, CPLX2, EDEM1, XIAP, GSK3B, ADCY6, ESR1, C11orf87, ZKSCAN2, ELAPOR1, TAF1, TTBK1, TET2, THRB, ZNF282, RUNX1T1, SMC1A, ATXN1, BACE1, KCNA1,
HSPB7, IKZF4, RLIM, ICA1L, PHF21A, TMEM127, SETD7, PSD, BMF, PODNL1, KCNQ1, FOXN3, SLC46A1, SNX27, RBM8A, POU2F1, EEF2K, MTMR3, CBX7, DCX, DGKG, MAPK8IP3, CDC14B, KIF3B, GNG2,
HNRNPA3, RGS6, TUB, HIPK2, ETV5, GPC6, TFAP2B, TLCD2, ABHD2, PCYT1B, ZDHHC3, FMNL3, STUM, PPP1R16B, SRRM4

Gene set: hsa-miR-874
microRNA 874. microRNAs (miRNAs) are short (20-24 nt) non-coding RNAs that are involved in post-transcriptional regulation of gene expression in multicellular organisms by affecting both the stability and translation of mRNAs. miRNAs are transcribed by RNA polymerase II as part of capped and polyadenylated primary transcripts (pri-miRNAs) that can be either protein-coding or non-coding. The primary transcript is cleaved by the Drosha ribonuclease III enzyme to produce an approximately 70-nt stem-loop precursor miRNA (pre-miRNA), which is further cleaved by the cytoplasmic Dicer ribonuclease to generate the mature miRNA and antisense miRNA star (miRNA*) products. The mature miRNA is incorporated into a RNA-induced silencing complex (RISC), which recognizes target mRNAs through imperfect base pairing with the miRNA and most commonly results in translational inhibition or destabilization of the target mRNA. The RefSeq represents the predicted microRNA stem-loop. [provided by RefSeq, Sep 2009] (NCBI Entrez Gene Database, 100126343)
Link: http://www.targetscan.org/cgi-bin/targetscan/vert_70/targetscan.cgi?mirg=hsa-miR-874
